# mRNA splicing, via spliceosome

Organism: Arabidopsis thaliana
Source: Gene Ontology annotations
Aspect: biological process
Evidence codes: IBA biological aspect of ancestor; IDA direct assay; IEA electronic annotation; IGI genetic interaction; IMP mutant phenotype; IPI physical interaction; ISS sequence or structural similarity; NAS non-traceable author statement; TAS traceable author statement

The joining together of exons from one or more primary transcripts of messenger RNA (mRNA) and the excision of intron sequences, via a spliceosomal mechanism, so that mRNA consisting only of the joined exons is produced.

Genes annotated directly (59):
- ABH1 (ARM repeat superfamily protein): involved in, NAS PMID:18550839
- AT1G01940 (Cyclophilin-like peptidyl-prolyl cis-trans isomerase family protein): acts upstream of or within, IMP PMID:35262729
- AT1G03910 (cactus-binding carboxy-terminal, cactin): involved in, ISS
- AT1G07170 (PHF5-like protein): acts upstream of or within, ISS PMID:15987817 | involved in, IEA; IBA
- AT1G09230 (RNA-binding (RRM/RBD/RNP motifs) family protein): acts upstream of or within, IMP PMID:24606192 | involved in, IDA PMID:24606192; IBA
- AT1G14650 (SWAP (Suppressor-of-White-APricot)/surp domain-containing protein / ubiquitin family protein): involved in, ISS
- AT1G20580 (Small nuclear ribonucleoprotein family protein): involved in, IMP PMID:21421416; IEA
- AT1G28060 (Pre-mRNA-splicing factor 3): involved in, IMP PMID:24068953; IEA; IBA
- AT1G60900 (U2 snRNP auxilliary factor, large subunit, splicing factor): acts upstream of or within, IMP PMID:30790290
- AT2G33730 (P-loop containing nucleoside triphosphate hydrolases superfamily protein): acts upstream of or within, IMP PMID:29982637 | involved in, IBA; IEA
- AT2G43770 (Transducin/WD40 repeat-like superfamily protein): involved in, IMP PMID:38024402
- AT3G07790 (DGCR14-like protein): involved in, IPI with U1-70K PMID:39522174
- AT3G26020 (Protein phosphatase 2A regulatory B subunit family protein): acts upstream of or within, IMP PMID:35262729
- AT3G61360 (Tetratricopeptide repeat (TPR)-like superfamily protein): acts upstream of or within, IMP PMID:25888618
- AT5G19350 (RNA-binding (RRM/RBD/RNP motifs) family protein): acts upstream of or within, IMP PMID:34791475
- AT5G20160 (Ribosomal protein L7Ae/L30e/S12e/Gadd45 family protein): involved in, IBA; IEA
- AT5G27860 (uncharacterized protein): involved in, IDA PMID:37658678
- AT5G28740 (Tetratricopeptide repeat (TPR)-like superfamily protein): involved in, IMP PMID:38024402; IEA; IBA
- AT5G62290 (nucleotide-sensitive chloride conductance regulator (ICln) family protein): involved in, IGI with UniProtKB:P54105 PMID:36423226
- AT5G63370 (Protein kinase superfamily protein): acts upstream of or within, IMP PMID:23404887
- ATU2AF65A (U2 snRNP auxilliary factor, large subunit, splicing factor): acts upstream of or within, ISS PMID:9852132
- CBP20 (CAP-binding protein 20): involved in, NAS PMID:18550839; IBA
- emb1644 (Small nuclear ribonucleoprotein family protein): involved in, IMP PMID:23221597; IEA
- EMB2770 (pre-mRNA splicing factor-like protein): acts upstream of or within, ISS PMID:16751345 | involved in, IEA; IBA
- EMB2816 (Small nuclear ribonucleoprotein family protein): involved in, IMP PMID:23221597; IEA
- EMB3011 (RNA helicase family protein): involved in, IMP PMID:25384462; IBA; IEA
- ILP1: acts upstream of or within, IMP PMID:25568310 | involved in, IEA
- LIS (WD-40 repeat family protein / small nuclear ribonucleoprotein Prp4p-like protein): acts upstream of or within, ISS PMID:17326723
- LSM2 (Small nuclear ribonucleoprotein family protein): involved in, IMP PMID:23221597; IBA
- LSM3A (Small nuclear ribonucleoprotein family protein): involved in, IMP PMID:23221597; IEA; IBA
- LSM3B (Small nuclear ribonucleoprotein family protein): involved in, IMP PMID:23221597; IEA; IBA
- LSM6A (Small nuclear ribonucleoprotein family protein): involved in, IMP PMID:23221597; IEA; IBA
- LSM6B (Small nuclear ribonucleoprotein family protein): involved in, IMP PMID:23221597; IEA; IBA
- LSM8 (Small nuclear ribonucleoprotein family protein): involved in, IMP PMID:23221597; IEA; IBA
- RS2Z32 (RNA-binding (RRM/RBD/RNP motifs) family protein with retrovirus zinc finger-like domain-containing protein): acts upstream of or within, TAS PMID:12176998 | involved in, IEA
- RS2Z33 (arginine/serine-rich zinc knuckle-containing protein 33): acts upstream of or within, TAS PMID:12176998 | involved in, IEA
- RS31 (RNA-binding (RRM/RBD/RNP motifs) family protein): acts upstream of or within, IDA PMID:8989882
- RS40 (arginine/serine-rich splicing factor 35): acts upstream of or within, ISS PMID:8989882
- RS41 (RNA-binding (RRM/RBD/RNP motifs) family protein): acts upstream of or within, ISS PMID:8989882
- RSZ21 (RS-containing zinc finger protein 21): acts upstream of or within, TAS PMID:10350090; TAS PMID:9761791 | involved in, IEA
- RSZ22 (serine/arginine-rich 22): acts upstream of or within, TAS PMID:10350090; TAS PMID:9761791 | involved in, IEA
- SAD1 (Small nuclear ribonucleoprotein family protein): involved in, IMP PMID:23221597; IBA
- SC35 (serine/arginine-rich splicing factor-like protein, putative): acts upstream of or within, TAS PMID:12176998
- SCL28 (SC35-like splicing factor 28): acts upstream of or within, TAS PMID:12176998
- SCL30 (SC35-like splicing factor 30): acts upstream of or within, TAS PMID:12176998
- SCL30A (SC35-like splicing factor 30A): acts upstream of or within, TAS PMID:12176998; IGI with SCL33 PMID:22913769 | involved in, IEA
- SCL33 (SC35-like splicing factor 33): acts upstream of or within, IPI with U1-70K PMID:10593939 | involved in, IEA
- SIC (hydroxyproline-rich glycoprotein family protein): acts upstream of or within, IMP PMID:23071326; IMP PMID:27624757 | involved in, IEA
- SKIP (chromatin protein family): acts upstream of or within, IPI with SEF PMID:28893254 | involved in, IEA
- smB (small nuclear ribonucleoprotein associated protein B): acts upstream of or within, TAS PMID:15133128 | involved in, IBA
- SmD3 (snRNP core protein SMD3): involved in, IMP PMID:21421416; IEA
- SR45 (arginine/serine-rich 45): acts upstream of or within, IPI with U1-70K PMID:10593939 | involved in, IBA
- STIPL1 (GC-rich sequence DNA-binding factor-like protein with Tuftelin interacting domain-containing protein): acts upstream of or within, IMP PMID:23110899; IMP PMID:25568310 | involved in, IEA
- SUA (suppressor of abi3-5): acts upstream of or within, IMP PMID:20525852 | involved in, IBA
- SUS2: involved in, IMP PMID:24725596; IEA
- U1-70K (U1 small nuclear ribonucleoprotein-70K): acts upstream of or within, IDA PMID:8776903 | involved in, IBA
- U11/U12-31K (RNA recognition motif and CCHC-type zinc finger domains containing protein): acts upstream of or within, IMP PMID:21148817; IMP PMID:22912901 | involved in, IEA; IBA
- U1A (spliceosomal protein U1A): acts upstream of or within, ISS PMID:7556097 | involved in, IBA
- U2A' (U2 small nuclear ribonucleoprotein A): acts upstream of or within, IDA PMID:15133128 | involved in, IEA; IBA

Genes annotated directly: involved in, IBA (48):
AT3G10845 AT2G36130 AT2G27790 AT2G44200 AT3G48835 EIF4A-III AT4G08580 AT1G01350 AT3G09620 DDL PRP40B AT5G59860 MEE5 emb2444 SR45a AT5G25230 AT4G21660 AT4G01023 AT1G06960 AT5G17900 ATSRL1 FIO1 DRT111 AT3G46020 AT5G44500
AT1G02330 AT3G48840 U2B'' SAP130a AT1G28180 AT1G20920 AT1G31870 SAP130b SMU2 AT5G06420 AT2G43370 AT4G11970 DBR1 AT3G45180 PRP40A AT4G21110 AT2G40650 CPSF30 UBL5 AT1G51380 AT5G56900 AT4G34140 AT5G27300

Genes annotated directly: involved in, IEA; IBA (27):
AT1G10320, AT1G70400, AT2G30000, AT3G11500, AT3G13210, AT3G16650, AT3G23325, AT3G26560, AT3G47120, AT3G51110, AT4G14342, AT4G25020, AT4G33370, AT5G41770, AT5G45990, AT5G51280, ATU2AF35A, CDC5, emb1220, MAC3A, MAC3B, MOS2, PRL1, RUXF, SNRNP-G,
U2AF35B, YLS8

Genes annotated directly: involved in, IEA (36):
AT3G45950, AT3G55930, AT1G25682, EMB2769, AT4G03120, AT2G29430, AT4G22380, AT4G38780, AT3G07860, AT3G48120, DOT2, AT4G12600, AT2G14285, AT3G05760, SMP1, ELF9, EMB2765, AT3G56790, AT2G42330, AT1G80060, AT3G14700, AT1G25988, AT1G49590, AT1G17130, AT5G25340,
AT3G44785, AT4G30330, AT2G18740, AT1G10580, AT3G43250, SMP2, AT2G32050, SMU1, AT5G09210, ATO, AT3G24730

Complexes and other annotated entities (5):
- LSM2-8 complex, variant LSM3A-LSM6B: involved in, IMP PMID:23221597
- LSM2-8 complex, variant LSM3B-LSM6A: involved in, IMP PMID:23221597
- LSM2-8 complex, variant LSM3B-LSM6B: involved in, IMP PMID:23221597
- Nuclear cap-binding complex: involved in, NAS PMID:18550839
- LSM2-8 complex, variant LSM3A-LSM6A: involved in, IMP PMID:23221597

Further genes annotated to more specific terms (68):
emb1507 U6-29 AT1G66510 RIK UNE6 U2.4 AT1G52730 AT1G13350 AT5G09065 AT3G53640 AT2G05720 AT3G06455 AT4G22285 AT4G35500 AT4G36980 AT2G17530 AT5G51410 AT1G18050 U2.6 AT5G13970 AT3G18790 AT5G64270 AT4G02840 CCR1 SRPK4
AT3G62840 AT5G12280 AT2G43960 AT4G16200 AT3G07590 AT3G49130 AT5G13310 AT1G80930 AT3G44850 AT5G06520 AT1G13030 OTP51 U2.17 AT2G42270 AT3G27600 AT2G33435 SAC3A AT1G54590 PRP39 AT4G01000 AT5G51300 AT2G42510 U6acat MOS4 AT5G17440
AT1G54385 AT2G32600 AT3G03970 PRP39-2 AT2G04435 AT4G07135 AT3G15610 AT1G54380 AT1G14640 AT2G47640 AT5G58020 U5.10 AT1G03140 AT1G15470 AT3G25840 GRP7 AT4G22410 AT4G22350

Identifier: GO:0000398
Synonyms: nuclear mRNA splicing, via spliceosome
Parent terms: is a RNA splicing, via transesterification reactions with bulged adenosine as nucleophile; is a mRNA processing
Child terms with annotated genes: spliceosomal complex assembly (35); mRNA trans splicing, via spliceosome (2); alternative mRNA splicing, via spliceosome (13); spliceosomal snRNP assembly (28); spliceosomal complex disassembly (2); spliceosomal conformational changes to generate catalytic conformation (9); mRNA cis splicing, via spliceosome (47)
